Organism: Homo sapiens
Source: Enrichr library CellMarker Augmented 2021
Set type: marker genes of a cell type
Resource: http://biocc.hrbmu.edu.cn/CellMarker/

Genes (99):
DMKN, CDC42BPG, SP6, PLEKHN1, EPPK1, CNKSR1, RGL3, CELSR1, LAMA5, B3GNT3, MISP, KRT18, ITGA3, C19orf33, FOLR1, KRT87P, MSLN, SYT8, C6orf132, ANXA3, EPS8L2, SACK1H, SFN, LRRN4, CDH3,
BCAM, TMEM139, ARHGAP40, PPP1R13L, ARHGEF5, DTX2, SCNN1A, LLGL2, NHSL3, DOK7, FLNB, MST1R, ARHGEF16, KRT80, GRB7, EVPL, EPHA2, RIPK4, PAK4, LAMC2, AJUBA, JUP, CRB3, CGB7, SSH3,
PLEC, ERBB2, LSR, TMEM184A, TNK1, KRT8, RHOD, LAD1, KRT19, AGRN, PLEKHG6, PRSS22, ESRP2, ACTN4, PADI3, ANXA8, KRT7, NTF4, UPK3B, ITGB6, ELMO3, KRT4, PPL, PKP3, C1orf116,
GPR39, AP1M2, MSLNL, PADI1, KRT8P3, TMEM92, UPK2, S100A14, ITGB4, EDN2, EPS8L1, GPRC5A, VGLL1, BCL9L, CLDN4, KLHDC7A, SPINT1, BAIAP2L1, GJB3, EPN3, ARHGEF34P, PRSS8, ELF3, SEMA4B

Gene list: Mesothelial cell:Undefined
